Carcinoma breast stage IV
Homo sapiens, DisGeNET, all sources

UMLS: C0278488
Class: Neoplastic Process

Score 0.1 to 0.3 (21):
- AKT1 (AKT serine/threonine kinase 1)
- AR (androgen receptor)
- BRCA1 (BRCA1 DNA repair associated)
- BRCA2 (BRCA2 DNA repair associated)
- RUNX2 (RUNX family transcription factor 2)
- CDK4 (cyclin dependent kinase 4)
- CYP19A1 (cytochrome P450 family 19 subfamily A member 1)
- EGFR (epidermal growth factor receptor)
- ERBB2 (erb-b2 receptor tyrosine kinase 2)
- ESR1 (estrogen receptor 1)
- MTOR (mechanistic target of rapamycin kinase)
- KRT19 (keratin 19)
- EPCAM (epithelial cell adhesion molecule)
- MUC1 (mucin 1, cell surface associated)
- ABCB1 (ATP binding cassette subfamily B member 1)
- PIK3CA (phosphatidylinositol-4,5-bisphosphate 3-kinase catalytic subunit alpha)
- PIK3CB (phosphatidylinositol-4,5-bisphosphate 3-kinase catalytic subunit beta)
- PIK3CD (phosphatidylinositol-4,5-bisphosphate 3-kinase catalytic subunit delta)
- PIK3CG (phosphatidylinositol-4,5-bisphosphate 3-kinase catalytic subunit gamma)
- VEGFA (vascular endothelial growth factor A)
- CXCR4 (C-X-C motif chemokine receptor 4)

Score below 0.1, mostly text-mined (552):
PTEN, TP53, CD274, PGR, SMUG1, PARP1, IL6, TBC1D9, BCL2, CEACAM5, COL11A2, GATA3, CD44, CSF2, ERBB3, HIF1A, CXCL8, PTGS2, MIR10B, ALB, CDH1, CEACAM3, CEACAM7, CST6, CYP2D6,
EGF, FGFR1, IL2, MET, PSG2, STAT3, TGFB1, MIR21, ANGPT2, CDK6, CCR7, CRP, CSF3, EZH2, FES, FN1, FOXA1, IGF1, KDR, MDM2, SCGB2A2, MMP9, NBN, PIP, PLAU,
SELP, SPP1, TNF, HPSE, MIR200C, ACTB, ALDH1A1, APC, CCND1, BMP2, BSG, CAV1, CD80, CDKN2A, CTSB, DCN, TYMP, ESR2, FABP4, FASN, FCGR3A, FOLH1, GJA1, GPT, HMGB1,
IL1A, IL13RA2, KRAS, LDHA, LIMS1, LOX, MAPT, MT1E, MT-CO2, MYC, NEU1, NT5E, NTRK3, P2RY2, PAEP, PCNA, PLAT, PRL, PTPRC, RRM1, S100A4, SDCBP, CXCL12, SNAI2, TOP1,
TWIST1, VCAM1, FOSL1, HMGA2, PROM1, SQSTM1, NEURL1, SCO2, LILRB1, SMG1, BRD4, SETD2, CHPT1, UBL5, DHDDS, COL18A1, NECTIN4, TSLP, NLRP12, MUC16, MIR200B, MIR374A, MTCO2P12, SERPINA3, ABCB7,
ABL1, ACAT1, ACOX1, ACTG1, ACTG2, ADM, ADORA2B, ADRB2, AHR, ALDH1A3, ALK, ANXA13, APEX1, RHOB, RHOC, ASPH, ATF3, B2M, BAX, BCHE, BCYRN1, CEACAM1, BMI1, BMP7, BRAF,
BST2, VPS51, CA9, CAMP, CASR, RUNX1, CBR1, CCNE1, CD1D, CD40LG, CD47, CD68, ADGRE5, CDA, CDK1, CDC25A, CDH5, CDH11, CDK3, CDK9, CEBPA, CEBPB, CETN2, CHUK, CCR5,
COL17A1, CLDN3, CSF1R, CSN2, CSPG4, CTAA1, CTBP1, CTLA4, CTSK, CTSL, CYP1A1, DDX3X, DPYD, DRD2, ATN1, E2F1, LPAR1, EDN1, EIF4E, EIF4G1, ELK3, ENG, SLC29A1, EPAS1, EPHB1,
ERBB4, ERCC4, ETS1, MECOM, F2RL1, F5, FCGR2B, FCGR3B, FGFR2, FOXC1, FOXM1, GCNT2, GDF2, GLI1, GLI2, CXCR3, NR3C1, CXCL1, GRPR, GSTM1, GSTP1, GSTT1, GTF2H1, HCRT, HDAC1,
HDC, HGF, HLA-DRB1, HMGA1, HOXC10, HSF1, HSPA1A, HSPB1, HSPB2, HTC2, TNC, IBSP, ICAM1, ID1, IFIT3, IFNG, IGF1R, CCN1, IKBKB, IL1B, IL2RG, CXCR1, IL10, IL11, IL13,
ILK, IDO1, INSR, ITGA6, ITGB1, ITK, JAG2, JUNB, CD82, KCNMA1, KISS1, KRT16, KRT18, STMN1, LBR, LCN1, LEP, LGALS7, LIPE, LNPEP, LOXL2, SMAD2, SMAD3, MAOB, MAT1A,
MB, MDM4, NR3C2, MMP1, MMP2, MMP11, MMP13, MMP17, CD200, MPO, MSMB, MST1, MSX2, MTTP, NF2, NFATC2, NFKB1, NNAT, NME1, NOS3, NOTCH1, NRAS, OSM, P4HB, PEBP1,
PRDX1, PAK2, PC, PCDH7, PDCD1, PDGFRB, ENPP2, PFKFB3, PFKFB4, PFN1, PGF, SLC25A3, SERPINB6, PIK3R1, PLD2, PLG, PLIN1, PLK1, PML, POLD1, PRKCA, PRKCB, PRLR, PROX1, KLK6,
PTGFR, PTH, PTHLH, PTH1R, PTK2, PTPRF, PTX3, RAC1, RALA, RARB, RB1, REG1A, RELA, RET, RORC, RPL36A, RRM2, RSU1, SCD, CCL2, CCL20, SIPA1, SLC3A2, SLC6A2, SLC9A1,
SLC22A3, SNAI1, SNAP25, FSCN1, SOX4, SOX10, SPAM1, SPARC, SRC, SSBP1, SSTR2, STAT6, STK11, ADAM17, MAP3K7, TAT, TBX3, PRDX2, TFF3, TIE1, TIMP1, TIMP3, TK1, TLR1, TLR2,
TLR4, TNFRSF1A, NR2C2, TRPC5, TYMS, TYROBP, UBE2D3, VDR, VIM, VRK1, XRCC1, XRCC3, YY1, ZNF35, ZNF143, ST8SIA4, RWS, LAP, ARHGEF5, NCOA4, CAVIN2, HSD17B6, TNFSF10, INPP4B, NRP1,
HDAC3, NR1I2, BUD31, HSPB3, SLC16A4, SLC16A3, HACD1, PTTG1, CD163, NTN1, FHL5, ADAMTS1, BAG2, BCAR1, KLK4, PARP3, PTPRU, WASF2, PSME3, PSMD14, NET1, PAK4, CITED2, TUBB3, GPNMB,
FST, CAP1, CREB3, SORBS1, HEXIM1, KHDRBS1, NES, CBX1, STIP1, ADRM1, DUSP14, RASSF1, NISCH, CHEK2, AKAP13, ECD, ACOT7, MMRN1, NT5C2, RHOBTB2, SASH1, CBX5, NUP62, PANX1, SLC39A6,
SPDEF, BRMS1, LDLRAP1, NOC2L, FBXO4, BBC3, BMP10, HPGDS, GIT1, PADI1, NOP53, ADGRE2, FOXP3, JPT1, DCTN4, ADA2, ERRFI1, KRT20, PIMREG, UGT1A1, LY6K, SLC52A1, FBXW7, IMPACT, PARVA,
SMARCAD1, SLC39A10, STIM2, SOX17, NABP2, LIN28A, PALB2, SCRT1, ITCH, TMPRSS13, ANTXR1, LMLN, BMF, CREB3L1, IGFN1, MTDH, FOXQ1, CAVIN3, PRRT2, MUCL1, KLF17, SLCO6A1, CTCFL, MOSPD2, PGP,
TRIM59, ACTBL2, GSTK1, AGRN, LIAT1, MIR106A, MIR106B, MIR126, MIR141, MIR143, MIR155, MIR190A, MIR195, MIR196A1, MIR19B1, MIR200A, MIR203A, MIR205, MIR206, MIR210, MIR214, MIR224, MIR23B, MIR29A, MIR33A,
POTEKP, MIR335, MIR361, MIR379, MIR381, MIR424, MIR429, MIR452, MIR494, POTEM, UCA1, LGALS7B, MIR33B, MIR454, HOTAIR, MIR298, MIR216B, MIR708, FECD2, MIR1246, MIR1258, TCF4, MAGI2-AS3, COMMD3-BMI1, SNORD138,
DM1-AS, H3P7
